Organism: Rattus norvegicus
Source: Gene Ontology annotations
Aspect: biological process
Evidence codes: IBA biological aspect of ancestor; IDA direct assay; IEA electronic annotation; ISO sequence orthology; ISS sequence or structural similarity

Genes annotated directly (11):
- Parn (poly(A)-specific ribonuclease): involved in, IEA
- Hspa1a (heat shock protein family A (Hsp70) member 1A): involved in, ISS; ISO
- Skic2 (SKI2 subunit of superkiller complex): involved in, IEA
- Cnot9 (CCR4-NOT transcription complex subunit 9): involved in, IEA
- Rida (reactive intermediate imine deaminase A): involved in, ISS; IBA; ISO
- Zfp36l1 (zinc finger protein 36, C3H type-like 1): acts upstream of or within, IDA PMID:10751406
- Nudt16 (nudix hydrolase 16): involved in, IBA; IEA; ISO
- Snd1 (staphylococcal nuclease and tudor domain containing 1): involved in, IBA; IEA; ISO
- Zfp36 (zinc finger protein 36): acts upstream of or within, ISO | involved in, ISS; ISO
- Dxo (decapping exoribonuclease): involved in, ISS; IEA; ISO
- Hspa1b (heat shock protein family A (Hsp70) member 1B): involved in, ISS; ISO

Genes annotated directly: involved in, IEA; ISO (14):
Ago3, Ago4, Bicc1, Cnot3, Dcp2, Exosc3, Exosc9, Mettl16, Nudt12, Pnpt1, Xrn1, Ythdf2, Zc3h12a, Zfp36l2

Genes annotated directly: involved in, IBA (7):
- AC118772.1
- Angel1 (angel homolog 1)
- Angel2 (angel homolog 2)
- Cnot10 (CCR4-NOT transcription complex, subunit 10)
- Dis3l (DIS3-like exosome 3'-5' exoribonuclease)
- Dis3l2 (DIS3-like 3'-5' exoribonuclease 2)
- Nudt16l2 (nudix hydrolase 16 like 2)

Genes annotated directly: involved in, ISO (6):
Exosc5, Mettl3, Mir144, Mir451a, Mtdh, Nanos2

Genes annotated directly: acts upstream of or within, ISO (9):
- Mirlet7c-1 (microRNA let-7c)
- Khsrp (KH-type splicing regulatory protein)
- Lsm5
- Mirlet7a1 (microRNA let-7a-1)
- Mirlet7c-2 (microRNA let-7a-3)
- Lsm2
- Zc3h12d (zinc finger CCCH type containing 12D)
- Zhx2 (zinc fingers and homeoboxes 2)
- Mirlet7b (microRNA let-7b)

Shown not to apply (1):
- Nudt16l1 (nudix hydrolase 16 like 1): involved in, IBA

Further genes annotated to more specific terms (85):
- Ago1 (argonaute RISC component 1)
- Atm (ATM serine/threonine kinase)
- Cnot1 (CCR4-NOT transcription complex, subunit 1)
- Cnot2 (CCR4-NOT transcription complex, subunit 2)
- Cnot6 (CCR4-NOT transcription complex, subunit 6)
- Cnot6l (CCR4-NOT transcription complex, subunit 6-like)
- Cnot7 (CCR4-NOT transcription complex, subunit 7)
- Csde1 (cold shock domain containing E1)
- Ctif (cap binding complex dependent translation initiation factor)
- Dcp1a
- Dcp1b
- Dcps (decapping enzyme, scavenger)
- Ddx5 (DEAD-box helicase 5)
- Dhx34 (DExH-box helicase 34)
- Dis3 (DIS3 exosome endoribonuclease and 3'-5' exoribonuclease)
- Edc3
- Edc4
- Eif3e (eukaryotic translation initiation factor 3 subunit E)
- Eif4a3 (eukaryotic translation initiation factor 4A3)
- Exosc1 (exosome component 1)
- Exosc10 (exosome component 10)
- Exosc2 (exosome component 2)
- Exosc4 (exosome component 4)
- Exosc6 (exosome component 6)
- Exosc8 (exosome component 8)
- Gtpbp2 (GTP binding protein 2)
- Hbs1l (HBS1-like translational GTPase)
- Hnrnpm (heterogeneous nuclear ribonucleoprotein M)
- Lsm1
- Lsm14b (LSM family member 14B)
- Lsm4
- Lsm7
- Magoh (mago homolog, exon junction complex subunit)
- Magohb (mago homolog B, exon junction complex subunit)
- Mlh1 (mutL homolog 1)
- Mrto4 (MRT4 homolog, ribosome maturation factor)
- Mtpap (mitochondrial poly(A) polymerase)
- Myef2 (myelin expression factor 2)
- N4bp2 (NEDD4 binding protein 2)
- Nbas (NBAS subunit of NRZ tethering complex)
- Ncbp1 (nuclear cap binding protein subunit 1)
- Ncbp2 (nuclear cap binding protein subunit 2)
- Noct (nocturnin)
- Pabpn1l (PABPN1 like)
- Pan2 (poly(A) specific ribonuclease subunit PAN2)
- Pan3 (poly(A) specific ribonuclease subunit PAN3)
- Patl1
- Patl2 (PAT1 homolog 2)
- Pde12 (phosphodiesterase 12)
- Pde6c (phosphodiesterase 6C)
- Pelo
- Pnldc1 (PARN like ribonuclease domain containing exonuclease 1)
- Pnrc1 (proline-rich nuclear receptor coactivator 1)
- Pnrc2 (proline-rich nuclear receptor coactivator 2)
- Ptbp1 (polypyrimidine tract binding protein 1)
- Pym1 (PYM1 exon junction complex associated factor)
- Rbm8a (RNA binding motif protein 8A)
- Rc3h1 (ring finger and CCCH-type domains 1)
- Rc3h2 (ring finger and CCCH-type domains 2)
- Rnps1 (RNA binding protein with serine rich domain 1)
- Samd4a (sterile alpha motif domain containing 4A)
- Skic3 (SKI3 subunit of superkiller complex)
- Skic8 (SKI8 subunit of superkiller complex)
- Smg1
- Smg5
- Smg6
- Smg8
- Smg9
- Ssb (small RNA binding exonuclease protection factor La)
- Ssbl1 (small RNA binding exonuclease protection factor La like 1)
- Supv3l1 (Suv3 like RNA helicase)
- Swt1 (SWT1 RNA endoribonuclease homolog)
- Tent2 (terminal nucleotidyltransferase 2)
- Tent4b (terminal nucleotidyltransferase 4B)
- Tesk1 (testis associated actin remodelling kinase 1)
- Thrap3 (thyroid hormone receptor associated protein 3)
- Tut1 (terminal uridylyl transferase 1, U6 snRNA-specific)
- Tut4 (terminal uridylyl transferase 4)
- Tut7 (terminal uridylyl transferase 7)
- Upf1 (UPF1, RNA helicase and ATPase)
- Upf2
- Upf3b
- Xrn2 (5'-3' exoribonuclease 2)
- Zcchc7 (zinc finger CCHC-type containing 7)
- Zfp36l3 (zinc finger protein 36, C3H type-like 3)

GO term: mRNA catabolic process
The chemical reactions and pathways resulting in the breakdown of mRNA, messenger RNA, which is responsible for carrying the coded genetic 'message', transcribed from DNA, to sites of protein assembly at the ribosomes.
Identifier: GO:0006402
Synonyms: mRNA breakdown; mRNA catabolism; mRNA degradation
Parent terms: is a RNA catabolic process; is a negative regulation of gene expression; is a mRNA metabolic process
Child terms with annotated genes: nuclear-transcribed mRNA catabolic process (94); mitochondrial mRNA catabolic process (3); polyadenylation-dependent mRNA catabolic process (1); maternal mRNA clearance (1); polyuridylation-dependent mRNA catabolic process (4)
